Reiter syndrome
Homo sapiens, Enrichr library Rare Diseases AutoRIF Gene Lists

Set type: genes associated with a disease
Resource: https://amp.pharm.mssm.edu/geneshot/

Genes (102):
- ACR (acrosin)
- ADA (adenosine deaminase)
- ANG (angiogenin)
- APC (APC regulator of Wnt signaling pathway)
- APCS (amyloid P component, serum)
- APOB (apolipoprotein B)
- APP (amyloid beta precursor protein)
- BAD (BCL2 associated agonist of cell death)
- BAX (BCL2 associated X, apoptosis regulator)
- BCR (BCR activator of RhoGEF and GTPase)
- C3 (complement C3)
- CA2 (carbonic anhydrase 2)
- CAD (carbamoyl-phosphate synthetase 2, aspartate transcarbamylase, and dihydroorotase)
- CALCA (calcitonin related polypeptide alpha)
- CAPS (calcyphosine)
- CAPS2 (calcyphosine 2)
- CASP1 (caspase 1)
- CASP3 (caspase 3)
- CCL2 (C-C motif chemokine ligand 2)
- CCL5 (C-C motif chemokine ligand 5)
- CD14 (CD14 molecule)
- CD163 (CD163 molecule)
- CD19 (CD19 molecule)
- CD27 (CD27 molecule)
- CD28 (CD28 molecule)
- CD34 (CD34 molecule)
- CD4 (CD4 molecule)
- CD40 (CD40 molecule)
- CD44 (CD44 molecule (IN blood group))
- CD5 (CD5 molecule)
- CD68 (CD68 molecule)
- CD69 (CD69 molecule)
- CD80 (CD80 molecule)
- CD86 (CD86 molecule)
- CHI3L1 (chitinase 3 like 1)
- CIC (capicua transcriptional repressor)
- CRP (C-reactive protein)
- CXCL10 (C-X-C motif chemokine ligand 10)
- CXCL13 (C-X-C motif chemokine ligand 13)
- CYBB (cytochrome b-245 beta chain)
- DR1 (down-regulator of transcription 1)
- FAS (Fas cell surface death receptor)
- FIP1L1 (factor interacting with PAPOLA and CPSF1)
- FOS (Fos proto-oncogene, AP-1 transcription factor subunit)
- FOXP3 (forkhead box P3)
- GAL (galanin and GMAP prepropeptide)
- GCA (grancalcin)
- GPI (glucose-6-phosphate isomerase)
- HEBP1 (heme binding protein 1)
- HLA-A (major histocompatibility complex, class I, A)
- HLA-B (major histocompatibility complex, class I, B)
- HLA-DRB1 (major histocompatibility complex, class II, DR beta 1)
- HMOX1 (heme oxygenase 1)
- HP (haptoglobin)
- ICAM1 (intercellular adhesion molecule 1)
- IGFBP3 (insulin like growth factor binding protein 3)
- IL10 (interleukin 10)
- IL17A (interleukin 17A)
- IL17C (interleukin 17C)
- IL18 (interleukin 18)
- IL1B (interleukin 1 beta)
- IL1RN (interleukin 1 receptor antagonist)
- IL6 (interleukin 6)
- KIT (KIT proto-oncogene, receptor tyrosine kinase)
- LOX (lysyl oxidase)
- LPO (lactoperoxidase)
- MEFV (MEFV innate immunity regulator, pyrin)
- MIP (major intrinsic protein of lens fiber)
- MMP3 (matrix metallopeptidase 3)
- MPO (myeloperoxidase)
- MSC (musculin)
- NCF1 (neutrophil cytosolic factor 1)
- NFE2L2 (NFE2 like bZIP transcription factor 2)
- NLRP3 (NLR family pyrin domain containing 3)
- NOS2 (nitric oxide synthase 2)
- PDGFRA (platelet derived growth factor receptor alpha)
- PIP (prolactin induced protein)
- POLE (DNA polymerase epsilon, catalytic subunit)
- PTGS2 (prostaglandin-endoperoxide synthase 2)
- PTX3 (pentraxin 3)
- REN (renin)
- RHO (rhodopsin)
- S100A12 (S100 calcium binding protein A12)
- S100A8 (S100 calcium binding protein A8)
- S100A9 (S100 calcium binding protein A9)
- SAA1 (serum amyloid A1)
- SNRPN (small nuclear ribonucleoprotein polypeptide N)
- SRC (SRC proto-oncogene, non-receptor tyrosine kinase)
- SSB (small RNA binding exonuclease protection factor La)
- STAT3 (signal transducer and activator of transcription 3)
- TF (transferrin)
- TG (thyroglobulin)
- TGFB1 (transforming growth factor beta 1)
- TLE5 (TLE family member 5, transcriptional modulator)
- TLR2 (toll like receptor 2)
- TLR4 (toll like receptor 4)
- TNF (tumor necrosis factor)
- TNFSF11 (TNF superfamily member 11)
- TTPA (alpha tocopherol transfer protein)
- UBE3A (ubiquitin protein ligase E3A)
- VEGFA (vascular endothelial growth factor A)
- VWF (von Willebrand factor)
